MP_ABNORMAL_SUBMANDIBULAR_DUCT_MORPHOLOGY
Mus musculus, MSigDB 2026.2.Mm, Mammalian Phenotype Ontology

any structural anomaly of the duct of the submadibular gland that opens at the sublingual papilla near the frenulum of the tongue

Exact source: MP:0009525

Members (5):
Ece1, Fgf10, Hs3st3a1, Fgfr2, Prdm16
